positive regulation of cellular extravasation
Homo sapiens, Harmonizome dataset GO Biological Process Annotations 2023

Any process that activates or increases the frequency, rate, or extent of cellular extravasation. (Gene Ontology, GO_0002693)

Link: http://amigo.geneontology.org/amigo/term/GO_0002693
Set type: biological process
Association: gene-biological process associations from curated gene annotations
Measurement: association by literature curation

Genes (13):
ADAM8 AGER CCR2 CD47 CD99 ICAM1 JAM3 LYVE1 MDK PLVAP RIPOR2 THY1 XG
